Set: CDK19
Species: Homo sapiens
Database: Enrichr library BioPlex 2017
Set type: proteins that physically interact with the named protein or belong to its complex
Resource: http://bioplex.hms.harvard.edu/

Genes (33):
MED6 CDK8 MED30 MED20 MED12 MED4 MED13L CYRIB MED31 IGFBP6 MED22 MED23 MED16 MED1 MED8 MED28 MED13 MED12L MED7 MED18 MRPS31 MED27 CCNC MED24 MED21
MED14 MED9 LZIC MED29 MED19 MED10 BIRC8 MED17
